Organism: Homo sapiens
Source: Harmonizome dataset GO Biological Process Annotations 2015
Set type: biological process

Genes (8):
GSTP1, EGFR, F2RL1, AGT, TGFB1, SOD1, PRKCD, CRP

Set: positive regulation of superoxide anion generation
Any process that activates or increases the frequency, rate or extent of enzymatic generation of superoxide by a cell. (Gene Ontology, GO_0032930)
Link: http://amigo.geneontology.org/amigo/term/GO:0032930
